# glycosphingolipid catabolic process

Organism: Rattus norvegicus
Source: Gene Ontology annotations
Aspect: biological process
Evidence codes: IEA electronic annotation; IMP mutant phenotype; ISO sequence orthology

The chemical reactions and pathways resulting in the breakdown of glycosphingolipid, a compound with residues of sphingoid and at least one monosaccharide.

Genes annotated directly (1):
- Gla (galactosidase, alpha): involved in, IMP PMID:34320241; IEA; ISO

Further genes annotated to more specific terms (15):
Gba3, Arsa, Neu3, Glb1, Gba1, Hexb, Hexa, Gm2a, Neu1, Galc, Psap, Lct, Gba2, Neu2, Neu4

Identifier: GO:0046479
Synonyms: glycosphingolipid breakdown; glycosphingolipid catabolism; glycosphingolipid degradation
Parent terms: is a glycosphingolipid metabolic process; is a glycolipid catabolic process; is a sphingolipid catabolic process
Child terms with annotated genes: ganglioside catabolic process (10); glycosylceramide catabolic process (7)
